PMC5070718 F1
Homo sapiens, Enrichr library PFOCR Pathways 2023

Study: PMC5070718
Set type: genes read from a pathway figure of a published paper
Resource: https://pfocr.wikipathways.org/

Genes (9):
CARD10, CCL20, CCL5, IRAK1, STAT3, TLR2, TLR3, TLR4, TRAF6
